# Junctional Epidermolysis Bullosa

Organism: Homo sapiens
Source: Harmonizome dataset DisGeNET Gene-Disease Associations
Set type: disease
Association: gene-disease associations curated from genetic association studies
Measurement: genetic association by data aggregation from genome-wide association and other genetic association studies

Xref MGI. (Human Disease Ontology, DOID_3209)

Genes (16):
EGF, LAMC2, DST, LAMC1, ITGA3, COL17A1, PLA1A, LAMB3, EXPH5, ITGB4, LAD1, YAP1, LAMA5, CXCL8, LAMA3, COL7A1

Link: https://www.disgenet.org/browser/0/1/0/C0079301
